MP0001544 abnormal cardiovascular syste
Mus musculus, Enrichr library MGI Mammalian Phenotype Level 3

Set type: genes associated with a phenotype

Genes (1129):
Onecut1, Vdr, HRVHF1, Fth1, Chrd, Bcl2l11, Ptch1, Hccs, Adipoq, Gys1, Mus81, Ptk2b, Pknox1, Tph2, VSD, Tead1, Sod2, Rap1b, Kcne1, Gjb6, Plxnd1, Cyp2j5, Man1a2, Myl7, Sox4,
MIR106B-25, HLB459, Raf1, Pkp2, Zfpm2, Gnao1, Chd7, Apoc3, Myh10, Ltbp4, Abca3, Ath37, HDP1, Ccl2, HLB468, L11JUS18, Gja1, Hadhb, Cdkn1b, Hba, Hrtfm7, Pdha1, Cckbr, Drd2, Kcnh2,
Pde4d, Pnmt, Klf2, Hnrnpd, Itgb8, Gaa, Fhl1, Btc, Pecam1, Gli3, Postn, Lrfn2, Acta2, Thra, HLB75, Hps5, Entpd1, Pts, Cacna1b, Npr2, Meis1, Mlycd, CMY2, Ascla4, Ap3b1,
Ath17, Camta2, Trpv1, Inha, Gucy1b1, Chd2, Apex1, Lhyp, Abca5, Myh6, Nppa, Gys2, Uhmk1, Ahr, Casp8, Tnnt2, Hdac1, Amot, HLB12, Cacna1d, Lox, Terc, Ncf1, Lprm2, Clec1b,
HLB73, Htr2b, Arhgef1, Scpep1, Hand2, Sos1, Hdac8, E2f3, Rspo2, Adrb1, Adra1a, Itga7, Sfrp2, Zeb1, Sgcd, Men1, Trp53, Abbp4, Fxyd1, Pgr, Abcc9, Txnip, Folh1, Fli1, Hrtfm6,
Serpinc1, Mylk, Arhgef4, Hmox1, Oxt, Fbn1, Lif, Pla2g4a, Mir143, Ascla5, Csf1, Gna13, Myof, Cysltr2, Prkcd, Lrp1, Aevm2, Ppif, Gnai2, Egln3, Nup155, Lmna, HLB39, Pln, Zic2,
E2f4, F2rl1, Mt1, Gulo, Lama4, Apoe, Trim71, Hps6, Ovol2, Erbb3, Cxcr4, Mmp10, Shb, Hcrt, Atp2b1, Map2k4, C1galt1c1, Hsd11b2, Prox1, Hrh3, Slc12a6, Adrb2, Trim54, Reck, Arsa,
Ptpro, Gjc1, Pdpn, Vcl, Gna12, Rbpj, Foxp4, Ptger4, Ins2, Fzd4, Sirt3, Sgcb, Gne, Hif1a, Ptafr, Pcsk2, Dmpk, Lats2, Ltc4s, amd, Atp2a3, Notch3, Lep, Foxf1, Uts2r,
Mir145a, Lum, Tbx5, Muc2, Pnpla6, Cmn3, Serping1, Mib1, Arvm1, Nos2, Eya3, Ly6e, Chrm2, Fxn, Tmod1, Csnk2a1, Ate1, Jph2, Runx2, Pdlim3, HLB59, Msi1, Lprm1, Bid, Prkce,
Sln, Ryr2, Foxc1, Cul7, Ath25, Atp1a2, Abca1, Gsn, Itgb3, Ccm2, Foxp3, Pdgfb, Atp2a2, Ppara, Mmut, Rbp4, Smad5, Aplnr, Hey2, HLB76, Capns1, Vhl, Nhlh1, Lpl, Ace,
Il6st, Drd5, hph1, Tax1bp1, Ascla2, Nfatc3, Ptgs1, Nphs2, Col15a1, Sstr2, Serpind1, RGSC433, Mdm2, Treml1, Ddah1, Crk, Aorls2, Alpl, AI848100, Drd1, Egfr, Hand1, Grb2, Tmed2, Hrtfm2,
P2rx4, Eng, Itgav, Tfb1m, Acvrl1, Rpsa, Sp2, Atp1b1, Tlr3, Pik3cb, Ccr1, Avpr1a, Smad7, Ath26, Irx4, Esrrg, Dact1, Srf, Il1b, Adcy6, Abbp2, Nox4, Ankrd17, Npr1, Rfx4,
Cdkn1a, Gstz1, Ppp3cb, Npy1r, Aaom1, Mapk14, Pzp2, Bmp10, Mir208a, Cmn1, Ren1, Map3k7, Apaf1, Arrb1, Trex1, Lpcat1, Cert1, HLB27, Acadm, Nucb2, Il6, Tab1, Arhgef12, Cxcl12, Cx3cr1,
Slitrk5, HLB566, Rcan1, E2f1, Bach1, Blm, Des, Mchr1, Gfap, Setd2, RGSC1120, Arf6, H2-Ab1, Cbs, Sdhd, Fabp3, Tulp3, Ptpn11, Lpar4, Cd1d1, Vms1, Vangl2, Proc, Smarcb1, Cxcl16,
Psen1, Txnrd2, Irs1, Ppp1r13l, Cacna1c, Vwf, Smad3, Lats1, mt-Co1, Smtnl1, Gtf2ird1, Bmal1, Glrx3, Ets1, Fbln5, Zmpste24, Apobec1, Clock, Kcnip2, Hsp90ab1, Cd19, Apc, Myo1e, Cx3cl1, Mgrn1,
Ikbkg, Tmem38a, Ath20, Enah, Plac8, Mapk7, Egfl7, Ccn1, Osr1, Anxa7, Ppm1l, Pdpk1, Tlr5, Agtr1a, Actb, Slc12a3, Atg5, Rac2, Ppp1r13b, Fgl2, L11JUS39, Fkbp1b, Sox5, Rock1, Atox1,
Cbfb, Csk, Serpine1, Cdk2, Morf4l1, Abcb7, Ptger2, Fcgr2b, Kcnma1, Hspg2, Git1, Cldn5, Hif1an, Myo18b, C4b, Ccr5, Chrm3, Epas1, Nfe2l2, Mir133a-1, Lyve1, Csrp2, Timp3, Syk, Hopx,
Nol3, Npy2r, Hdac3, RGSC793, mt-Rnr2, Plg, Slc6a18, Fstl3, Adra2a, Ath24, Abcc6, Xirp1, Gata3, Fgf9, Thbd, Casq2, Rgs5, Smo, Egr1, Zmynd15, Ece1, Ptger1, Scg5, Ifngr1, Tcf21,
Htr1a, Prokr1, Tgm2, Lamc1, Sox9, Bcl6, Sgcg, Trpm4, Tsc2, Klf5, Bpq5, Ascla1, Syne1, Plat, Hexim1, Nrarp, Nrg1, Tbx4, Tbk1, Cyp11b2, Abbp3, Calcrl, Idua, HLB40, Chrm5,
C1galt1, Shc1, Aorls1, Naca, Nfatc1, Runx1t1, Nsdhl, Hif3a, S1pr1, Drosha, Pon2, Hspa5, Plrg1, Ath6, Pik3ca, Hrtfm5, Ptk2, Irak1, P2rx2, Efemp2, Efna1, Tnfsf4, Mmp11, Hbegf, Hoxb,
Kcnj11, Plec, H19, Jag1, Cxadr, Bmp1, Med24, Apob, Grip1, Camk2d, Dyscalc2, Mlst8, RGSC709, Mir126a, Bpq9, Rps6kb1, Bmp4, Adam10, Ss18, Nt5e, Mmp2, Il2, Add2, Fbln1, Lsr,
RGSC624, Adam17, Rtel1, Col4a2, Tnfrsf1a, Adcy10, Frem2, Ntf3, Hbb, Hras, Hspa1a, Psen2, Wnk4, Il1rn, Crhr2, Kifap3, Ptgir, Kras, Abmm, Podxl, Hsf2, Nedd4l, Hcn2, Wnk1, Fkbp1a,
CKDBP2, Rgs2, Ikbkb, Pdgfa, Wasl, HLB60, Fn1, Ndufs4, Mtap, Fgf16, EAMCD1, Ffar2, Slc12a1, Kcnj5, Irag1, Athsq1, Socs1, LSQ1, Dtna, Ath23, Notch2, Artles, Cd151, Slc2a4, Bag3,
Chrm4, Atp6ap2, Stat1, Ctsa, Selp, Tlr4, Foxp2, Cav1, Foxp1, Hpgd, CMY1, Eamcd2, Wnt7b, Elk3, Mcoln1, Dgcr8, Vegfb, Fes, Plcg2, Timp1, Epor, Pon1, Ccdc85c, Mrs2, Dll1,
Sufu, Zfp385a, Cry1, Ap1m1, Lamp2, Bnip3l, Col4a1, DEAR1, Lims1, Mpv17, HLB431, oed, Gja5, Emd, Esr1, Fcer1a, Plce1, Adra1d, Vim, Pkd2, Il10, Hrq1, RGSC665, Cd36, Scarb1, Foxm1,
Mmp9, Clu, Ift172, Trp73, Col2a1, F2r, Opa1, Cth, Slc8a1, Mkks, Smad6, Enpp2, F11, Etv2, Bmpr1a, Hrc, Bnip3, Timp4, Pomc, Ppargc1b, RGSC1051, Tbxa2r, Asph, Axl, Cdkn1c,
RGSC569, Akap10, Plod3, RGSC970, Xirp2, Irs2, Kdr, E2f7, Itgb1bp2, Mycn, Trpc6, Dyscalc4, Vav3, Asic2, Hira, Scnn1b, Igf1r, Zfp36l2, Stk39, Ntrk3, Sorl1, Llgl1, Fga, Il18, Hspa1b,
Rras, Drd3, Sh3pxd2b, Tnni3, Rasa3, Bdkrb1, G3bp1, Abcc4, Slc2a8, Prl8a2, Kitl, Ndp, Tbx20, Slc9a3, Rad17, Grk2, Ptgs2, Rdh10, Aqp1, Cited2, Nf1, Mecom, Zfp950, Grin1, Fcer1g,
Myoz2, Cdh2, Mmp7, HRTR1, Itgb1, Ath8, HLB68, Mybpc3, Ramp2, Ptgis, Bcar1, Adora2a, Cyp19a1, Usp18, Mpo, Sphk1, Rrad, Ddb1, Calca, Pten, Jund, Ldb3, Esr2, Rnf4, Efnb2,
Slit3, Tnfrsf1b, Srsf10, Bpq2, Ggcx, Ccn3, Col1a2, Trim55, Ywhaq, Cdh5, Thrb, Prkar1a, Gja4, Athsq2, Ath27, Tusc2, Ldlr, Tek, Dusp6, Nkx2-5, Hrq2, Fgg, Myh11, B2m, Aifm1,
Agtr1b, Plpp3, CKDBP1, Phox2b, Tgfbr3, Abhd2, Dnmt3b, Hdac7, Aip, Drsi, Nox1, Slc31a1, Itga4, Gipc1, Pnpla2, Prkcb, Kcnn4, Atp7a, Bpq1, Tom1l2, Prmt2, Ssbp2, Slc23a2, Mgat1, Fgfr1,
Socs7, Igf2r, Abcb1a, Nr1h3, HLB54, Ephx2, Pax3, Foxs1, Gjd3, Kcnj2, Pla2g15, H2ax, Fgr, Pla2g10, Hypt, Nrp1, Mtmr14, Jarid2, Fermt3, Sod1, HLB516, Ptprm, Scn5a, Prkca, Casp9,
Athla1, Cyp4a14, Spta1, Kcnmb1, Pomt1, Prkg1, Adh5, Anxa6, Bpq4, Ppia, Cdon, Vegfc, Ath22, Ppargc1a, Cmn2, Gper1, Calr, Esam, Clcn2, Plaur, Rb1cc1, Lipg, Ubr1, Aqp3, Aevm1,
Kcna1, Vegfa, Foxc2, Slc12a2, Crim1, Fgf2, Rassf1, Lepr, Vezf1, Twsg1, Fshr, Meox2, Ybx1, Tns1, Dmd, Wt1, Adar, Htr1b, Kcnj8, Cyp4a10, Braf, Rce1, Mapk8, Gna11, Map3k1,
Flna, Trpc4, Erbb4, Nr1h2, Prkd1, Pkd1, Fgf10, Tgfb1, G6pdx, Apoa4, L11JUS19, Zfand5, S1pr2, Dusp1, Ube4b, Ddr1, Plod1, Tab2, Shoc2, Fmod, Hey1, Myci1, Thbs1, Srl, Fadd, Dicer1,
Ccr2, Irf1, Slc30a5, Bbs1, Pik3r1, Bpq3, Ath18, Hyplip2, Slc4a1, Lims2, Atf2, Tfpi, Kcna5, E2f5, Cacna1g, Gba1, Prdm1, Alkbh1, Thbs2, Abcg5, Spp1, Ptpn9, Smn1, Ivns1abp, Pdcd1,
Atp2b4, Apln, Rxra, Tie1, Gpr22, Tph1, HLB233, Gpr17, Met, Hgf, Nos1, Heg1, Crem, Agtr2, Tiparp, Atp1a1, Speg, Rapgef1, Tgfb3, Mgp, Gpr132, Hdac2, F13a1, Corin, Mapkapk2, XLCH,
Cox6a2, Slc6a4, HLB15, Brs3, Ascla6, Apoa1, Ascla3, RGSC1158, Adra2b, Ramp1, Rora, Wrn, Sp4, Ath38, Stmn1, Klk1b1, Pdgfrb, Pgf, Tll1, Ctnnb1, Capn3, Ep300, Abl1, Cflar, RGSC995,
S100a1, Icam1, Itga2b, Fbxw7, Ctbp1, Acadvl, Cd180, Cacnb2, Igh-J, Arsb, Fanca, HLB66, Slc6a6, Galc, Flt4, Pold1, Rag1, Dnm1l, Flcn, Npas2, Ace2, Bpq8, Ttn, Gfi1b, Mttp,
Alox15, Fzd5, Guca2b, Cav3, Sysbp2, Runx1, Sirt7, Adam19, Ctla4, Vav2, Gata4, HLB72, Atrn, Hrtfm1, Pik3cg, Clic4, Myl2, Robo4, Hrtfm4, Tfam, Med1, Mafb, Kcnk3, Rock2, Mef2d,
Hcn4, Jup, Grhl3, Pitx2, Amhr2, Col1a1, Csrp3, Cyp11b1, P2rx1, Ighmbp2, Lrp5, Nr3c2, Lpar1, Gpsm1, Ski, Nr2f2, Rela, Glrb, Erbb2, Pdgfra, Ncoa6, RGSC570, Hps4, Myci2, Ier3,
Prdx6, Cacna2d2, Cycs, Birc6, Large1, Bpq6, Crebbp, Faim, Gab1, Twist1, Kcnj3, Ath29, Cd44, Fgfrl1, Sgpl1, Adra1b, Eln, Cacna2d1, Itga9, Mapk1, Hps1, Cacna1h, Cysltr1, Bin1, Notch1,
Mc2r, Ednrb, Bpq7, Sema3c, Kat6a, Gnas, Stim1, Rasa1, Zfp36, Id1, Wasf2, Kcnab1, Gucy1a1, RGSC676, Has2, Tspan12, Nr3c1, Snx2, Krt8, Mgat2, Edn1, Epha3, Dnaja3, Mef2a, Abbp1,
Chga, Lyz2, Fgfr2, Ager, Adgra2, Relb, Ngfr, Kat2a, Kcnq1, Ank2, Dbnl, Nos3, Dyscalc3, Nckap1l, Adora2b, Hydin, Kit, Fas, Slc9a1, Mapk9, Arid4a, Gpr4, Mrtfb, Map3k5, Olr1,
Actc1, Cacnb3, Flt1, HLB10, Nog, Parva, Abcb4, Ckmt2, Bbc3, Cybb, Npr3, Tacr1, Hdac5, Trp63, Sox18, Egln1, Lmf1, Ath28, Hprt1, Mterf3, Mef2c, HLB426, HLB13, Sysbp1, Pros1,
Dll4
